Organism: Homo sapiens
Source: GTRD 20.06 (part 2 of 12)
Method: at least one ChIP-seq meta-cluster of the factor in the promoter, -1000 to +100 bp from the transcription start site

Bound genes, continued:
AF129408.1 AF131215.2 AF131216.4 AF181450.1 AF186192.1 AF186192.3 AF213884.3 AF279873.3 AFAP1 AFAP1L1 AFAP1L2 AFDN AFF1 AFF2 AFF3 AFF4 AFF4-DT AFG1L AFG2A AFG2B AFG3L1P AFG3L2 AFMID AFP AFTPH
AGA AGAP1 AGAP1-IT1 AGAP11 AGAP2 AGAP2-AS1 AGAP3 AGAP5 AGAP6 AGBL1 AGBL1-AS1 AGBL2 AGBL3 AGBL4 AGBL4-AS1 AGBL5 AGBL5-AS1 AGER AGFG1 AGFG2 AGGF1 AGGF1P7 AGGF1P8 AGK AGK-DT
AGL AGMAT AGMO AGO1 AGO2 AGO3 AGO4 AGPAT1 AGPAT2 AGPAT3 AGPAT4 AGPAT4-IT1 AGPAT5 AGPAT5P1 AGPS AGPS-DT AGR2 AGRN AGRP AGT AGTPBP1 AGTR1 AGTRAP AGXT AGXT2
AHCTF1 AHCY AHCYL1 AHCYL2 AHCYP4 AHCYP7 AHDC1 AHI1 AHI1-DT AHNAK AHNAK2 AHR AHRR AHSA1 AHSA2P AICDA AIDA AIF1 AIF1L AIFM1 AIFM2 AIFM3 AIG1 AIM2 AIMP1
AIMP1P1 AIMP2 AIP AIPL1 AIRE AIRIM AIRN AJ003147.1 AJ003147.2 AJ009632.1 AJ009632.2 AJ011931.1 AJ239318.1 AJ239328.1 AJAP1 AJM1 AJUBA AK1 AK2 AK3 AK3P3 AK3P4 AK4 AK5 AK6
AK7 AK8 AK9 AKAIN1 AKAP1 AKAP1-DT AKAP10 AKAP11 AKAP12 AKAP13 AKAP17A AKAP19 AKAP2 AKAP3 AKAP5 AKAP6 AKAP7 AKAP8 AKAP8L AKAP8P1 AKAP9 AKIP1 AKIRIN1 AKIRIN2 AKNA
AKNAD1 AKR1A1 AKR1B1 AKR1B10 AKR1B1P1 AKR1C3 AKR1D1 AKR1E2 AKR7A2 AKR7A3 AKR7L AKT1 AKT1S1 AKT2 AKT3 AKTIP AL008635.1 AL008636.1 AL008638.4 AL008718.2 AL008721.2 AL008723.1 AL008729.2 AL008733.1 AL009181.1
AL020994.1 AL020996.1 AL020996.3 AL020997.2 AL021026.1 AL021153.1 AL021391.1 AL021408.1 AL021578.1 AL021707.1 AL021707.3 AL021707.5 AL021707.7 AL021707.8 AL021878.2 AL022067.1 AL022157.1 AL022310.1 AL022311.1 AL022313.2 AL022313.3 AL022313.4 AL022315.1 AL022318.1 AL022322.1
AL022323.2 AL022323.3 AL022324.3 AL022328.1 AL022328.3 AL022341.2 AL022396.1 AL022724.2 AL023803.3 AL023806.1 AL023881.1 AL024474.2 AL031118.1 AL031186.1 AL031274.1 AL031280.1 AL031428.1 AL031429.2 AL031432.3 AL031587.2 AL031587.4 AL031593.1 AL031600.2 AL031600.3 AL031658.2
AL031665.2 AL031666.3 AL031674.1 AL031687.1 AL031705.1 AL031709.1 AL031710.2 AL031714.1 AL031716.1 AL031717.1 AL031722.1 AL031733.2 AL031768.1 AL031848.1 AL031848.2 AL031985.3 AL033384.1 AL033528.2 AL034374.1 AL034376.2 AL034428.1 AL034548.1 AL034550.1 AL035250.2 AL035404.2
AL035416.1 AL035420.3 AL035425.2 AL035427.1 AL035691.1 AL035701.1 AL049536.1 AL049552.1 AL049569.1 AL049594.1 AL049597.2 AL049612.1 AL049651.2 AL049748.1 AL049775.2 AL049775.3 AL049780.2 AL049794.2 AL049796.1 AL049812.2 AL049836.1 AL049836.2 AL049840.3 AL049840.4 AL049840.5
AL049840.6 AL049870.3 AL049871.1 AL049874.3 AL050338.1 AL050343.2 AL050344.1 AL050403.2 AL078605.1 AL078645.1 AL079307.2 AL080251.1 AL080276.2 AL080284.1 AL080317.1 AL096803.4 AL096828.1 AL096828.3 AL096869.3 AL109614.1 AL109659.1 AL109659.2 AL109741.3 AL109811.1 AL109811.4
AL109837.2 AL109838.1 AL109935.1 AL109945.1 AL109954.1 AL109976.1 AL110292.1 AL110504.1 AL117190.2 AL117332.1 AL117335.1 AL117348.1 AL117378.2 AL117379.1 AL118508.2 AL118522.1 AL118558.3 AL121578.3 AL121583.1 AL121612.1 AL121655.1 AL121672.1 AL121672.3 AL121748.1 AL121759.1
AL121759.2 AL121761.1 AL121782.1 AL121790.2 AL121796.1 AL121820.2 AL121829.2 AL121845.4 AL121890.5 AL121894.2 AL121895.2 AL121901.1 AL121906.1 AL121929.1 AL121929.2 AL121944.1 AL121970.1 AL121985.1 AL121987.1 AL121988.1 AL121992.2 AL121999.1 AL122008.1 AL122010.1 AL122023.1
AL122035.2 AL132642.1 AL132655.1 AL132655.2 AL132655.3 AL132671.1 AL132711.1 AL132712.1 AL132801.1 AL132857.1 AL133216.1 AL133230.1 AL133240.1 AL133255.1 AL133260.2 AL133268.2 AL133268.3 AL133297.1 AL133304.1 AL133330.1 AL133343.1 AL133346.1 AL133355.1 AL133368.2 AL133370.1
AL133372.2 AL133387.1 AL133387.2 AL133396.2 AL133406.3 AL133410.1 AL133410.2 AL133419.1 AL133467.2 AL133481.1 AL133492.1 AL133499.1 AL133551.1 AL135786.2 AL135818.1 AL135818.2 AL135878.1 AL135902.2 AL135905.1 AL135934.1 AL135960.1 AL135999.3 AL136038.2 AL136099.1 AL136115.1
AL136131.2 AL136131.3 AL136141.1 AL136172.1 AL136181.1 AL136298.1 AL136301.1 AL136307.1 AL136309.4 AL136360.2 AL136361.1 AL136368.1 AL136376.1 AL136460.1 AL136982.3 AL136982.7 AL136985.2 AL136987.1 AL137009.1 AL137024.1 AL137026.1 AL137027.1 AL137060.3 AL137071.1 AL137078.1
AL137127.1 AL137141.1 AL137230.1 AL137779.1 AL137798.1 AL137798.2 AL137802.1 AL137802.2 AL137856.1 AL138733.2 AL138760.1 AL138762.1 AL138767.1 AL138767.2 AL138799.2 AL138808.1 AL138812.1 AL138831.1 AL138831.2 AL138885.2 AL138895.1 AL138899.1 AL138916.1 AL138918.1 AL138966.2
AL138995.1 AL139021.1 AL139035.1 AL139099.1 AL139099.4 AL139123.1 AL139130.1 AL139142.1 AL139161.1 AL139193.1 AL139241.1 AL139246.1 AL139246.4 AL139246.5 AL139280.1 AL139286.2 AL139287.1 AL139288.1 AL139349.1 AL139383.1 AL139384.2 AL139393.2 AL139412.1 AL139420.2 AL139424.1
AL139807.1 AL157359.2 AL157378.1 AL157392.3 AL157392.4 AL157392.5 AL157400.5 AL157414.1 AL157414.2 AL157709.1 AL157762.1 AL157786.1 AL157813.1 AL157832.1 AL157832.2 AL157834.1 AL157871.6 AL157888.1 AL157904.1 AL157937.1 AL157938.2 AL158032.2 AL158055.1 AL158071.4 AL158147.1
AL158151.2 AL158151.3 AL158151.4 AL158152.2 AL158166.1 AL158207.2 AL158211.2 AL158211.3 AL158801.3 AL158832.1 AL158835.2 AL158847.1 AL159153.1 AL159972.1 AL160006.1 AL160035.1 AL160262.1 AL160271.2 AL160286.2 AL160291.1 AL160313.1 AL160408.2 AL160408.4 AL160411.1 AL161421.1
AL161640.1 AL161645.1 AL161668.1 AL161668.2 AL161668.4 AL161669.1 AL161669.3 AL161729.1 AL161729.2 AL161756.1 AL161757.2 AL161757.3 AL161772.1 AL161782.1 AL161785.3 AL161793.1 AL161891.1 AL161908.2 AL161937.1 AL161938.1 AL162151.1 AL162171.1 AL162231.2 AL162258.2 AL162274.1
AL162274.2 AL162311.3 AL162386.2 AL162400.2 AL162412.1 AL162424.1 AL162426.1 AL162431.1 AL162497.1 AL162591.2 AL162595.2 AL162713.1 AL162742.1 AL163953.1 AL353052.2 AL353152.1 AL353581.1 AL353593.1 AL353600.1 AL353622.2 AL353651.1 AL353658.2 AL353681.1 AL353699.1 AL353708.1
AL353708.3 AL353732.1 AL353743.2 AL353747.2 AL353771.1 AL353801.2 AL353801.3 AL353803.2 AL353803.4 AL353803.5 AL353813.1 AL354674.1 AL354707.1 AL354726.1 AL354811.1 AL354813.1 AL354824.1 AL354836.1 AL354861.3 AL354892.1 AL354919.1 AL354919.2 AL354956.1 AL354977.2 AL354979.1
AL354984.2 AL355001.2 AL355073.1 AL355075.3 AL355075.4 AL355076.2 AL355102.5 AL355297.3 AL355303.1 AL355306.2 AL355310.1 AL355310.3 AL355472.2 AL355482.1 AL355482.2 AL355483.2 AL355490.2 AL355497.2 AL355773.1 AL355803.1 AL355810.1 AL355816.2 AL355870.1 AL355974.1 AL355994.3
AL356017.1 AL356019.1 AL356055.1 AL356124.2 AL356130.1 AL356133.2 AL356289.1 AL356309.1 AL356309.2 AL356310.1 AL356414.1 AL356441.1 AL356481.3 AL356488.2 AL356489.1 AL356652.1 AL356740.1 AL356740.3 AL356859.1 AL357033.1 AL357033.3 AL357052.1 AL357054.3 AL357054.4 AL357078.1
AL357127.1 AL357140.2 AL357172.1 AL357314.1 AL357375.1 AL357558.1 AL357673.2 AL357833.1 AL357874.2 AL358115.1 AL358333.3 AL358334.1 AL358334.3 AL358472.4 AL358473.1 AL358613.2 AL358781.1 AL358790.1 AL358933.1 AL359094.2 AL359182.1 AL359232.1 AL359237.1 AL359258.2 AL359317.1
AL359397.1 AL359502.1 AL359551.1 AL359636.1 AL359643.2 AL359649.1 AL359697.1 AL359710.1 AL359711.2 AL359752.1 AL359764.1 AL359851.1 AL359878.1 AL359880.1 AL359915.1 AL359922.2 AL359979.1 AL360012.1 AL360013.2 AL360089.1 AL360157.1 AL360169.1 AL360181.1 AL360181.2 AL360182.2
AL360268.1 AL360270.3 AL365184.1 AL365255.1 AL365295.1 AL365330.1 AL365356.1 AL365356.3 AL365356.4 AL365436.2 AL389889.1 AL390037.1 AL390066.1 AL390195.1 AL390243.1 AL390254.1 AL390294.1 AL390718.1 AL390728.5 AL390728.6 AL390778.2 AL390816.1 AL390816.2 AL390860.1 AL390866.1
AL390961.2 AL391001.1 AL391069.3 AL391262.1 AL391421.1 AL391422.3 AL391645.1 AL391704.2 AL391863.2 AL391869.1 AL392046.1 AL392048.1 AL392086.1 AL392172.1 AL441943.2 AL442125.2 AL442128.2 AL442163.1 AL442638.1 AL445123.1 AL445193.2 AL445218.1 AL445222.1 AL445223.1 AL445237.1
AL445248.1 AL445288.1 AL445307.1 AL445309.1 AL445471.2 AL445490.1 AL445493.3 AL445531.1 AL445623.1 AL445645.1 AL445647.1 AL445685.1 AL445933.2 AL449266.1 AL449423.1 AL450003.1 AL450263.1 AL450267.1 AL450306.1 AL450344.1 AL450344.2 AL450344.3 AL450468.1 AL450468.2 AL450990.1
AL450992.1 AL451007.2 AL451042.1 AL451067.1 AL451069.2 AL451085.1 AL451127.1 AL451137.2 AL499627.1 AL499627.2 AL500522.1 AL512288.1 AL512357.1 AL512380.1 AL512380.2 AL512408.1 AL512444.1 AL512488.1 AL512506.1 AL512598.1 AL512604.3 AL512625.2 AL512643.1 AL512652.1 AL513122.2
AL513190.1 AL513211.1 AL513285.1 AL513304.1 AL513314.1 AL513320.1 AL513323.1 AL513324.1 AL513327.1 AL513412.1 AL513523.3 AL513523.4 AL583722.1 AL583722.2 AL583722.3 AL583722.4 AL583803.1 AL583839.1 AL583852.1 AL583859.1 AL589642.1 AL589642.2 AL589739.1 AL589765.2 AL589765.4
AL589843.1 AL589923.1 AL589935.1 AL589990.1 AL590068.1 AL590235.1 AL590302.1 AL590422.1 AL590438.1 AL590483.2 AL590560.2 AL590644.1 AL590666.3 AL590714.1 AL590787.1 AL590822.1 AL590822.2 AL590867.1 AL591167.1 AL591222.1 AL591623.1 AL591643.1 AL591719.2 AL591721.1 AL591845.1
AL591848.3 AL591895.1 AL592071.1 AL592146.1 AL592166.1 AL592211.1 AL592295.4 AL592424.1 AL592431.1 AL592431.2 AL592464.1 AL592464.2 AL592494.2 AL596087.3 AL596094.1 AL596202.1 AL596244.1 AL596442.2 AL603756.1 AL606468.1 AL606491.1 AL606537.1 AL606834.2 AL606970.2 AL611929.1
AL627171.1 AL627230.2 AL645465.1 AL645608.1 AL645608.2 AL645608.4 AL645608.5 AL645608.7 AL645608.8 AL645924.1 AL645939.4 AL645941.1 AL645941.3 AL662791.1 AL662844.3 AL662844.4 AL662884.1 AL663074.1 AL669970.1 AL669970.2 AL669970.3 AL671710.1 AL672277.1 AL691403.2 AL691432.2
AL691459.1 AL691482.3 AL713851.2 AL713866.1 AL713965.1 AL731533.1 AL731566.3 AL731575.1 AL731577.2 AL732292.2 AL732314.4 AL732314.6 AL732437.1 AL772155.1 AL772202.1 AL807740.1 AL807752.2 AL807752.3 AL807752.5 AL807757.2 AL844908.1 AL844908.2 AL928654.2 AL928921.1 ALAD
ALAS1 ALB ALCAM ALDH16A1 ALDH18A1 ALDH1A1 ALDH1A2 ALDH1A3 ALDH1A3-AS1 ALDH1B1 ALDH1L1 ALDH1L1-AS1 ALDH1L1-AS2 ALDH1L2 ALDH2 ALDH3A1 ALDH3A2 ALDH3B1 ALDH3B2 ALDH4A1 ALDH5A1 ALDH6A1 ALDH7A1 ALDH8A1 ALDH9A1
ALDOA ALDOC ALG1 ALG10 ALG10B ALG11 ALG12 ALG13 ALG14 ALG1L10P ALG1L2 ALG1L9P ALG2 ALG3 ALG5 ALG6 ALG8 ALG9 ALK ALKAL1 ALKAL2 ALKBH1 ALKBH2 ALKBH3 ALKBH3-AS1
ALKBH4 ALKBH5 ALKBH6 ALKBH7 ALKBH8 ALLC ALMS1 ALMS1-IT1 ALMS1P1 ALOX12 ALOX12B ALOX12P2 ALOX15 ALOX15B ALOX15P2 ALOX5 ALOX5AP ALOXE3 ALPG ALPI ALPK1 ALPK2-AS1 ALPK3 ALPL ALPP
ALS2 ALS2CL ALX1 ALX3 ALX4 ALYREF AMACR AMANZI AMBP AMBRA1 AMD1 AMDHD1 AMDHD2 AMER1 AMER3 AMFR AMH AMHR2 AMIGO1 AMIGO2 AMIGO3 AMMECR1 AMMECR1L AMN AMN1
AMN1-AS1 AMOT AMOTL1 AMOTL2 AMPD2 AMPD3 AMPH AMT AMTN AMY2B AMZ1 AMZ2 AMZ2P1 ANAPC1 ANAPC10 ANAPC11 ANAPC13 ANAPC15 ANAPC16 ANAPC2 ANAPC4 ANAPC5 ANAPC7 ANG ANGEL1
ANGEL2 ANGPT1 ANGPT2 ANGPT4 ANGPTL1 ANGPTL2 ANGPTL3 ANGPTL4 ANGPTL5 ANGPTL6 ANGPTL7 ANGPTL8 ANHX ANK1 ANK2 ANK3 ANKAR ANKDD1A ANKDD1B ANKEF1 ANKFN1 ANKFY1 ANKH ANKHD1 ANKHD1-DT
ANKHD1-EIF4EBP3 ANKIB1 ANKK1 ANKLE1 ANKLE2 ANKMY1 ANKMY2 ANKRA2 ANKRD1 ANKRD10 ANKRD11 ANKRD11-AS2 ANKRD11-AS3 ANKRD11-DT ANKRD12 ANKRD13A ANKRD13B ANKRD13C ANKRD13C-DT ANKRD13D ANKRD16 ANKRD17 ANKRD17-DT ANKRD18B ANKRD18EP
ANKRD19P ANKRD2 ANKRD20A1 ANKRD20A11P ANKRD20A18P ANKRD20A3P ANKRD20A5P ANKRD20A8P ANKRD22 ANKRD23 ANKRD24 ANKRD26 ANKRD26P3 ANKRD26P4 ANKRD27 ANKRD28 ANKRD29 ANKRD30A ANKRD30B ANKRD30BL ANKRD31 ANKRD33 ANKRD33B ANKRD33BP1 ANKRD34A
ANKRD34B ANKRD34C-AS1 ANKRD35 ANKRD36 ANKRD36B ANKRD36BP2 ANKRD36C ANKRD37 ANKRD39 ANKRD40 ANKRD40CL ANKRD42 ANKRD42-DT ANKRD44 ANKRD45 ANKRD46 ANKRD49 ANKRD50 ANKRD52 ANKRD53 ANKRD54 ANKRD55 ANKRD55-AS1 ANKRD6 ANKRD60
ANKRD62 ANKRD62P1 ANKRD63 ANKRD65 ANKRD7 ANKRD9 ANKS1A ANKS1B ANKS3 ANKS6 ANKUB1 ANKZF1 ANLN ANO1 ANO10 ANO2 ANO3 ANO4 ANO6 ANO7 ANO8 ANO9 ANOS1 ANP32A ANP32AP1
ANP32B ANP32BP1 ANP32E ANPEP ANTKMT ANTXR1 ANTXR2 ANTXRL ANXA1 ANXA10 ANXA11 ANXA13 ANXA2 ANXA2R ANXA2R-AS1 ANXA3 ANXA4 ANXA5 ANXA6 ANXA7 ANXA8 ANXA8L1 ANXA9 AOAH AOAH-IT1
AOC1 AOC3 AOPEP AOX1 AOX2P AP000233.1 AP000235.1 AP000282.1 AP000290.1 AP000317.1 AP000345.2 AP000347.2 AP000350.5 AP000355.1 AP000402.1 AP000426.1 AP000474.1 AP000477.1 AP000487.2 AP000547.3 AP000553.3 AP000640.1 AP000692.2 AP000697.1 AP000721.2
AP000722.1 AP000753.1 AP000757.2 AP000769.2 AP000777.1 AP000781.1 AP000785.1 AP000786.1 AP000808.1 AP000821.1 AP000842.1 AP000864.1 AP000879.2 AP000892.1 AP000893.2 AP000894.3 AP000894.4 AP000897.1 AP000911.1 AP000915.1 AP000915.2 AP000919.4 AP000936.1 AP000941.1 AP000944.1
AP000997.3 AP001007.2 AP001020.1 AP001020.3 AP001025.1 AP001029.1 AP001046.1 AP001056.1 AP001062.1 AP001062.2 AP001062.3 AP001063.1 AP001094.1 AP001094.2 AP001099.1 AP001107.2 AP001107.3 AP001107.4 AP001107.5 AP001107.6 AP001109.1 AP001157.1 AP001160.2 AP001160.3 AP001160.4
AP001172.1 AP001172.2 AP001178.1 AP001180.2 AP001180.4 AP001189.3 AP001189.4 AP001189.5 AP001198.2 AP001208.1 AP001266.1 AP001266.2 AP001267.1 AP001267.2 AP001267.4 AP001269.4 AP001363.2 AP001372.1 AP001412.1 AP001429.1 AP001432.1 AP001434.1 AP001437.1 AP001439.1 AP001442.1
AP001453.1 AP001453.2 AP001458.1 AP001469.1 AP001469.2 AP001469.3 AP001476.1 AP001476.2 AP001476.3 AP001496.1 AP001496.2 AP001505.1 AP001596.1 AP001599.1 AP001610.3 AP001619.1 AP001625.2 AP001626.1 AP001628.1 AP001628.2 AP001893.3 AP001922.6 AP001970.1 AP001972.2 AP001972.4
AP001978.1 AP002336.1 AP002358.1 AP002360.3 AP002383.2 AP002433.1 AP002478.2 AP002761.4 AP002770.1 AP002807.1 AP002812.3 AP002815.1 AP002840.1 AP002856.3 AP002893.1 AP003027.1 AP003031.1 AP003049.2 AP003064.1 AP003064.2 AP003068.1 AP003068.3 AP003071.3 AP003071.4 AP003096.1
AP003100.1 AP003119.1 AP003119.3 AP003123.1 AP003170.3 AP003174.1 AP003306.2 AP003354.2 AP003385.3 AP003392.4 AP003419.2 AP003419.3 AP003469.3 AP003472.2 AP003476.1 AP003486.1 AP003501.1 AP003550.1 AP003555.1 AP003555.2 AP003559.1 AP003680.1 AP003692.1 AP003717.1 AP003774.1
AP003785.1 AP003900.1 AP003969.1 AP004550.1 AP004609.1 AP004609.3 AP005062.1 AP005131.2 AP005131.3 AP005131.4 AP005131.6 AP005137.2 AP005242.3 AP005264.1 AP005264.3 AP005264.4 AP005273.1 AP005329.3 AP005357.1 AP005432.2 AP005482.2 AP005899.1 AP005901.2 AP006219.1 AP006259.1
AP006287.2 AP006333.1 AP006333.2 AP006547.1 AP006621.1 AP006621.4 AP006623.1 AP006748.1 AP007216.1 AP007216.2 AP1AR AP1B1 AP1B1P1 AP1G1 AP1G2 AP1M1 AP1M2 AP1S1 AP1S2 AP1S3 AP2A1 AP2A2 AP2B1 AP2M1 AP2S1
AP3B1 AP3B2 AP3D1 AP3M1 AP3M2 AP3S1 AP3S1P1 AP3S2 AP4B1 AP4E1 AP4M1 AP4S1 AP5B1 AP5M1 AP5S1 AP5Z1 APAF1 APBA1 APBA2 APBA3 APBB1 APBB1IP APBB2 APBB3 APC
APC2 APCDD1 APCDD1L APCDD1L-DT APEH APELA APEX1 APEX2 APH1A APH1B API5 APIP APLF APLN APLNR APLP1 APLP2 APMAP APOA1 APOA5 APOB APOBEC2 APOBEC3A APOBEC3B APOBEC3C
APOBEC3D APOBEC3F APOBEC3G APOBEC3H APOBEC4 APOBR APOC1 APOC1P1 APOC2 APOC3 APOC4 APOD APOE APOF APOH APOL1 APOL2 APOL3 APOL4 APOL6 APOLD1 APOLTP APOM APOO APOOL
APP APP-DT APPBP2 APPL1 APPL2 APRT APTR APTX AQP1 AQP10 AQP11 AQP2 AQP3 AQP4 AQP4-AS1 AQP5 AQP5-AS1 AQP6 AQP7 AQR AR ARAF ARAP1 ARAP2 ARAP2-AS1
ARAP3 ARB2A ARC ARCN1 AREG AREL1 ARF1 ARF3 ARF4 ARF5 ARF6 ARFGAP1 ARFGAP2 ARFGAP3 ARFGEF1 ARFGEF1-DT ARFGEF2 ARFGEF3 ARFIP1 ARFIP2 ARFRP1 ARG2 ARGLU1 ARHGAP1 ARHGAP10
ARHGAP11A ARHGAP11B-DT ARHGAP12 ARHGAP15 ARHGAP17 ARHGAP18 ARHGAP19 ARHGAP19-SLIT1 ARHGAP20 ARHGAP21 ARHGAP22 ARHGAP23 ARHGAP24 ARHGAP25 ARHGAP26 ARHGAP27 ARHGAP27P1-BPTFP1-KPNA2P3 ARHGAP28 ARHGAP29 ARHGAP29-AS1 ARHGAP30 ARHGAP31 ARHGAP31-AS1 ARHGAP32 ARHGAP33
ARHGAP35 ARHGAP36 ARHGAP39 ARHGAP4 ARHGAP40 ARHGAP42 ARHGAP42-AS1 ARHGAP44 ARHGAP44-AS1 ARHGAP45 ARHGAP5 ARHGAP6 ARHGAP8 ARHGAP9 ARHGDIA ARHGDIB ARHGDIG ARHGEF1 ARHGEF10 ARHGEF10L ARHGEF11 ARHGEF12 ARHGEF15 ARHGEF16 ARHGEF17
ARHGEF17-AS1 ARHGEF18 ARHGEF19 ARHGEF19-AS1 ARHGEF2 ARHGEF2-AS1 ARHGEF2-AS2 ARHGEF25 ARHGEF26 ARHGEF26-AS1 ARHGEF28 ARHGEF3 ARHGEF3-AS1 ARHGEF33 ARHGEF37 ARHGEF38 ARHGEF39 ARHGEF4 ARHGEF4-AS1 ARHGEF40 ARHGEF6 ARHGEF7 ARHGEF7-AS2 ARHGEF9 ARID1A
ARID1B ARID2 ARID3A ARID3B ARID3C ARID4A ARID4B ARID5A ARID5B ARIH1 ARIH2 ARIH2OS ARK2C ARK2N ARL1 ARL10 ARL11 ARL13B ARL14 ARL14EP ARL14EPL ARL14EPP1 ARL15 ARL16 ARL2
ARL2-SNX15 ARL2BP ARL2BPP10 ARL2BPP6 ARL3 ARL4A ARL4C ARL4D ARL5A ARL5AP3 ARL5B ARL5C ARL6 ARL6IP1 ARL6IP4 ARL6IP5 ARL6IP6 ARL8A ARL8B ARL8BP1 ARLNC1 ARMC1 ARMC10 ARMC12 ARMC2
ARMC3 ARMC5 ARMC6 ARMC7 ARMC8 ARMC9 ARMCX1 ARMCX2 ARMCX3 ARMCX4 ARMCX5 ARMCX5-GPRASP2 ARMCX6 ARMH1 ARMH3 ARMH4 ARNT ARNT2 ARNT2-AS3 ARNT2-DT ARPC1A ARPC1AP1 ARPC1B ARPC2 ARPC3
ARPC4 ARPC4-TTLL3 ARPC5 ARPC5L ARPIN ARPIN-AP3S2 ARPP19 ARPP21 ARRB1 ARRB2 ARRDC1 ARRDC1-AS1 ARRDC2 ARRDC3 ARRDC3-AS1 ARRDC4 ARSA ARSB ARSD ARSD-AS1 ARSF ARSG ARSI ARSJ ARSK
ARSL ART3 ART4 ART5 ARTN ARV1 ARVCF ARX AS3MT ASAH1 ASAH2 ASAH2B ASAP1 ASAP1-IT2 ASAP2 ASAP3 ASB1 ASB10 ASB13 ASB14 ASB15-AS1 ASB16 ASB16-AS1 ASB18 ASB2
ASB4 ASB5 ASB6 ASB7 ASB8 ASB9 ASCC1 ASCC2 ASCC3 ASCL1 ASCL2 ASCL4 ASCL5 ASF1A ASF1B ASGR1 ASGR2 ASH1L ASH1L-AS1 ASH2L ASIC1 ASIC2 ASIC3 ASIC4 ASL
ASNS ASNSD1 ASPA ASPDH ASPG ASPH ASPHD1 ASPHD2 ASPM ASPN ASPNAT ASPSCR1 ASRGL1 ASS1 ASS1P10 ASS1P3 ASTE1 ASTILCS ASTL ASTN1 ASTN2 ASTN2-AS1 ASXL1 ASXL2 ASXL3
ASZ1 ATAD1 ATAD2 ATAD2B ATAD3A ATAD3B ATAD3C ATAD5 ATAT1 ATCAY ATE1 ATF1 ATF2 ATF3 ATF4 ATF5 ATF6 ATF6-DT ATF6B ATF7 ATF7-NPFF ATF7IP ATF7IP2 ATG10 ATG101
ATG12 ATG13 ATG14 ATG16L1 ATG16L2 ATG2A ATG2B ATG3 ATG4A ATG4B ATG4C ATG4D ATG5 ATG7 ATG9A ATG9B ATIC ATL1 ATL2 ATL3 ATM ATMIN ATMINP1 ATN1 ATOH1
ATOH8 ATOSA ATOSB ATOSBP1 ATOX1 ATP10A ATP10B ATP10D ATP11A ATP11A-AS1 ATP11AUN ATP11B ATP11C ATP12A ATP13A1 ATP13A2 ATP13A3 ATP13A4 ATP1A1 ATP1A1-AS1 ATP1A2 ATP1A3 ATP1A4 ATP1B1 ATP1B2
ATP1B3 ATP23 ATP2A1 ATP2A1-AS1 ATP2A2 ATP2A3 ATP2B1 ATP2B1-AS1 ATP2B2 ATP2B3 ATP2B4 ATP2C1 ATP2C2 ATP4A ATP4B ATP5F1A ATP5F1B ATP5F1C ATP5F1D ATP5F1E ATP5IF1 ATP5MC1 ATP5MC2 ATP5MC3 ATP5ME
ATP5MF ATP5MF-PTCD1 ATP5MFP1 ATP5MFP2 ATP5MG ATP5MJ ATP5MK ATP5PB ATP5PD ATP5PDP1 ATP5PF ATP5PO ATP6AP1 ATP6AP1-DT ATP6AP2 ATP6V0A1 ATP6V0A2 ATP6V0A4 ATP6V0B ATP6V0C ATP6V0CP3 ATP6V0D1 ATP6V0D1-DT ATP6V0E1 ATP6V0E1P1
ATP6V0E2 ATP6V0E2-AS1 ATP6V1A ATP6V1B1 ATP6V1B1-AS1 ATP6V1B2 ATP6V1C1 ATP6V1C2 ATP6V1D ATP6V1E1 ATP6V1E2 ATP6V1F ATP6V1FP2 ATP6V1G1 ATP6V1G1P4 ATP6V1G1P5 ATP6V1G2 ATP6V1G2-DDX39B ATP6V1H ATP7A ATP7B ATP8A1 ATP8A2 ATP8B1 ATP8B1-AS1
ATP8B2 ATP8B3 ATP8B4 ATP8B5P ATP9A ATP9B ATPAF1 ATPAF2 ATPSCKMT ATR ATRAID ATRN ATRNL1 ATRX ATXN1 ATXN10 ATXN1L ATXN2 ATXN2-AS ATXN2L ATXN3 ATXN7 ATXN7L1 ATXN7L2 ATXN7L3
ATXN7L3-AS1 ATXN7L3B ATXN8OS AUH AUNIP AUP1 AURKA AURKAIP1 AURKB AURKBP1 AURKC AUTS2 AVEN AVIL AVL9 AVP AVPI1 AVPR1A AVPR1B AVPR1B-DT AVPR2 AXDND1 AXIN1 AXIN2 AXL
AZGP1 AZGP1P2 AZI2 AZIN1 AZIN2 AZU1 B2M B3GALNT1 B3GALNT2 B3GALT1-AS1 B3GALT4 B3GALT5 B3GALT5-AS1 B3GALT6 B3GALT9 B3GAT1 B3GAT1-DT B3GAT2 B3GAT3 B3GLCT B3GNT2 B3GNT3 B3GNT4 B3GNT5 B3GNT6
B3GNT7 B3GNT8 B3GNT9 B3GNTL1P1 B4GALNT1 B4GALNT2 B4GALNT2P1 B4GALNT3 B4GALNT4 B4GALT1 B4GALT1-AS1 B4GALT2 B4GALT3 B4GALT4 B4GALT5 B4GALT6 B4GALT7 B4GAT1 B4GAT1-DT B9D1 B9D2 BAALC BABAM1 BABAM2 BACC1
BACE1 BACE2 BACH1-IT3 BACH2 BAD BAG1 BAG2 BAG3 BAG4 BAG5 BAG6 BAHCC1 BAHD1 BAIAP2 BAIAP2-DT BAIAP2L1 BAIAP2L2 BAIAP3 BAK1 BALR6 BAMBI BANF1 BANF2 BANK1 BANP
BAP1 BARD1 BARHL1 BARHL2 BARX1 BARX1-DT BARX2 BASP1 BASP1-AS1 BATF BATF2 BATF3 BAX BAZ1A BAZ1A-AS1 BAZ1B BAZ2A BAZ2B BAZ2B-AS1 BBC3 BBIP1 BBIP1P1 BBLN BBLNP1 BBOF1
BBS1 BBS10 BBS12 BBS2 BBS4 BBS5 BBS7 BBS7-DT BBS9 BBX BCAM BCAN BCAN-AS2 BCAP29 BCAP31 BCAR1 BCAR1P1 BCAR3 BCAS1 BCAS2 BCAS3 BCAS4 BCAT1 BCAT2 BCCIP
BCDIN3D BCDIN3D-AS1 BCHE BCKDHA BCKDHB BCKDK BCL10 BCL11A BCL11B BCL2 BCL2A1 BCL2L1 BCL2L10 BCL2L11 BCL2L12 BCL2L13 BCL2L14 BCL2L2 BCL2L2-PABPN1 BCL3 BCL6 BCL6B BCL7A BCL7B BCL7C
BCL9 BCL9L BCLAF1 BCLAF3 BCO1 BCO2 BCOR BCORL1 BCR BCRP2 BCRP3 BCRP4 BCRP7 BCRP8 BCS1L BDH1 BDH2 BDKRB1 BDKRB2 BDNF BDNF-AS BDP1 BEAN1 BEAN1-AS1 BECN1
BECN2 BEGAIN BEND2 BEND3 BEND3P2 BEND4 BEND5 BEND6 BEND7 BEST1 BEST2 BEST3 BET1 BET1L BEX1 BEX3 BEX4 BEX5 BFAR BFSP1 BFSP2 BFSP2-AS1 BGLAP BGLT3 BGN
BHLHA15 BHLHA9 BHLHE22 BHLHE22-AS1 BHLHE23 BHLHE40 BHLHE40-AS1 BHLHE41 BHMT BHMT2 BICC1 BICD1 BICD1-AS1 BICD2 BICDL1 BICDL2 BICRA BICRA-AS2 BICRAL BID BIK BIN1 BIN2 BIN3 BIRC2
BIRC3 BIRC5 BIRC6 BIRC7 BISPR BIVM BKGD BLACAT1 BLACE BLCAP BLK BLM BLMH BLNK BLOC1S1 BLOC1S2 BLOC1S3 BLOC1S4 BLOC1S5 BLOC1S5-TXNDC5 BLOC1S6 BLTP1 BLTP2 BLTP3A BLTP3B
BLTP3B-DT BLVRA BLVRB BLZF1 BMAL1 BMAL2 BMERB1 BMF BMI1 BMI1P1 BMP1 BMP2 BMP2K BMP2K-DT BMP3 BMP4 BMP6 BMP7 BMP8A BMP8B BMPER BMPR1A BMPR1AP1 BMPR1B BMPR2
BMS1 BMS1P1 BMS1P17 BMS1P3 BMS1P4 BMS1P4-AGAP5 BMX BNC1 BNC2 BNC2-AS1 BNIP1 BNIP2 BNIP3 BNIP3L BNIP3P1 BNIP3P11 BNIP3P34 BNIP3P39 BNIP3P44 BNIP3P8 BNIPL BOC BOD1 BOD1L1 BOD1L2
BOK BOLA1 BOLA2P2 BOLA2P3 BOLA3 BOLA3-DT BOLL BOP1 BORA BORCS5 BORCS6 BORCS7 BORCS8 BPGM BPHL BPI BPIFA4P BPIFB1 BPIFB3 BPIFB4 BPIFB5P BPIFB6 BPNT1 BPNT2 BPTF
BRAF BRAFP1 BRAP BRAT1 BRCA1 BRCA2 BRCC3 BRD1 BRD10 BRD2 BRD3 BRD3OS BRD4 BRD7 BRD7P2 BRD7P5 BRD8 BRD9 BRD9P1 BRDT BRF1 BRF2 BRI3 BRI3BP BRI3P2
BRICD5 BRINP1 BRINP2 BRINP3 BRINP3-DT BRIP1 BRIX1 BRK1 BRME1 BRMS1 BRMS1L BROX BRPF1 BRPF3 BRSK1 BRSK2 BRWD1 BRWD1P3 BRWD3 BSCL2 BSDC1 BSG BSN BSN-DT BSND
BSPRY BST1 BST2 BSX BTAF1 BTBD1 BTBD10 BTBD10P1 BTBD16 BTBD17 BTBD18 BTBD19 BTBD2 BTBD3 BTBD6 BTBD7 BTBD7P2 BTBD8 BTBD9 BTBD9-AS1 BTC BTD BTF3 BTF3L4 BTF3P14
BTG1 BTG2 BTG2-DT BTG3 BTG3-AS1 BTG4 BTK BTLA BTN1A1 BTN2A1 BTN2A2 BTN2A3P BTN3A1 BTN3A2 BTN3A3 BTNL12P BTNL3 BTNL8 BTNL9 BTRC BUB1 BUB1B BUB3 BUD13 BUD13-DT
BUD23 BUD31 BX072579.1 BX072579.2 BX255925.1 BX284656.2 BX284668.6 BX322234.2 BX322557.1 BX322559.1 BX323046.1 BX470209.1 BX470209.2 BX539320.1 BX640514.1 BX890604.1 BYSL BZW1 BZW1-AS1 BZW2 C10orf105 C10orf143 C10orf53 C10orf55 C10orf67
C10orf67-AS1 C10orf88 C10orf88B C10orf90 C10orf95 C10orf95-AS1 C11orf16 C11orf21 C11orf24 C11orf52 C11orf58 C11orf65 C11orf68 C11orf71 C11orf91 C11orf96 C11orf97 C11orf98 C12orf42 C12orf43 C12orf56 C12orf57 C12orf60 C12orf74 C12orf75
C12orf75-AS1 C12orf76 C13orf46 C14orf119 C14orf132 C14orf180 C14orf39 C14orf93 C15orf40 C15orf61 C15orf62 C16orf46 C16orf46-AS1 C16orf54 C16orf82 C16orf86 C16orf89 C16orf90 C16orf95 C16orf95-DT C17orf100 C17orf107 C17orf113 C17orf114 C17orf58
C17orf67 C17orf75 C18orf32 C18orf54 C18orf63 C19orf12 C19orf18 C19orf25 C19orf33 C19orf38 C19orf44 C19orf47 C19orf48P C19orf53 C19orf67 C19orf73 C19orf81 C19orf84 C19orf85 C1D C1GALT1 C1GALT1C1 C1GALT1C1L C1GALT1P3 C1orf105
C1orf116 C1orf122 C1orf141 C1orf146 C1orf159 C1orf162 C1orf167 C1orf167-AS1 C1orf174 C1orf185 C1orf198 C1orf21 C1orf21-DT C1orf210 C1orf216 C1orf220 C1orf226 C1orf35 C1orf50 C1orf52 C1orf53 C1orf54 C1orf56 C1orf74 C1orf87
C1orf94 C1QA C1QB C1QBP C1QC C1QL1 C1QL1P1 C1QL2 C1QL3 C1QL4 C1QTNF1 C1QTNF1-AS1 C1QTNF12 C1QTNF2 C1QTNF3 C1QTNF4 C1QTNF5 C1QTNF6 C1QTNF8 C1QTNF9 C1QTNF9B C1R C1RL C1RL-AS1 C1S
C2 C2-AS1 C20orf141 C20orf144 C20orf203 C20orf204 C20orf96 C21orf58 C21orf91 C22orf15 C22orf23 C22orf31 C22orf39 C22orf42 C22orf46P C2CD2 C2CD2L C2CD3 C2CD4A C2CD4B C2CD4C C2CD4D C2CD5 C2orf15 C2orf42
C2orf48 C2orf68 C2orf69 C2orf69P4 C2orf72 C2orf76 C2orf80 C2orf92 C3 C3AR1 C3orf18 C3orf22 C3orf36 C3orf38 C3orf52 C3orf62 C3orf70 C3orf80 C3orf85 C3orf86P C4A C4B C4BPA C4BPB C4orf17
C4orf33 C4orf36 C4orf46 C4orf50 C4orf51 C5AR1 C5AR2 C5orf15 C5orf22 C5orf24 C5orf34 C5orf47 C5orf52 C5orf58 C5orf63 C6orf118 C6orf120 C6orf132 C6orf136 C6orf141 C6orf15 C6orf163 C6orf47 C6orf52 C6orf58
C6orf62 C6orf89 C7orf25 C7orf57 C8G C8orf17 C8orf33 C8orf34 C8orf34-AS1 C8orf44 C8orf48 C8orf58 C8orf74 C8orf76 C8orf82 C8orf88 C8orf90 C9 C9orf152 C9orf153 C9orf163 C9orf40 C9orf43 C9orf47 C9orf50
C9orf72 C9orf78 C9orf78P2 C9orf85 CA1 CA10 CA11 CA12 CA13 CA14 CA15P1 CA2 CA3 CA4 CA5B CA5BP1 CA7 CA8 CA9 CAAP1 CAB39 CAB39L CAB39P1 CABCOCO1 CABIN1
CABLES1 CABLES2 CABP1 CABP1-DT CABP2 CABP4 CABP5 CABP7 CABP7-DT CABYR CACFD1 CACHD1 CACNA1A CACNA1B CACNA1B-AS2 CACNA1D CACNA1E CACNA1F CACNA1G CACNA1G-AS1 CACNA1H CACNA1I CACNA1S CACNA2D1 CACNA2D2
CACNA2D3 CACNA2D4 CACNB1 CACNB2 CACNB3 CACNB4 CACNG1 CACNG2 CACNG4 CACNG5 CACNG6 CACNG7 CACNG8 CACTIN CACTIN-AS1 CACUL1 CACYBP CACYBPP3 CAD CADM1 CADM2 CADM3 CADM4 CADPS CADPS2
CAGE1 CALB1 CALB2 CALCA CALCB CALCOCO1 CALCOCO2 CALCP CALCR CALCRL CALD1 CALHM1 CALHM2 CALHM3 CALHM5 CALHM6 CALM1 CALM2 CALM3 CALML3 CALML4 CALML5 CALN1 CALR CALR3
CALU CALY CAMK1 CAMK1D CAMK1G CAMK2A CAMK2B CAMK2D CAMK2G CAMK2N1 CAMK2N2 CAMK4 CAMKK1 CAMKK2 CAMKMT CAMKV CAMLG CAMP CAMSAP1 CAMSAP2 CAMSAP3 CAMTA1 CAMTA1-AS3 CAMTA2 CAND1
CAND2 CANT1 CANX CAP1 CAP1P2 CAP2 CAP2P1 CAPG CAPN1 CAPN1-AS1 CAPN10 CAPN10-DT CAPN11 CAPN12 CAPN13 CAPN14 CAPN15 CAPN2 CAPN3 CAPN5 CAPN7 CAPN8 CAPN9 CAPN9-AS1 CAPNS1
CAPRIN1 CAPRIN2 CAPS CAPS2 CAPZA1 CAPZA2 CAPZB CARD10 CARD11 CARD11-AS1 CARD14 CARD16 CARD18 CARD19 CARD6 CARD8 CARD8-AS1 CARD9 CARF CARHSP1 CARHSP1-DT CARM1 CARMIL1 CARMIL2 CARMIL2P1
CARMIL3 CARNMT1 CARNS1 CARS1 CARS2 CARTPT CASC11 CASC2 CASC3 CASD1 CASK CASKIN1 CASKIN2 CASP1 CASP10 CASP2 CASP3 CASP4 CASP4LP CASP5 CASP6 CASP7 CASP8 CASP8AP2 CASP9
CASQ1 CASQ2 CASR CASS4 CAST CASTOR1 CASTOR2 CASTOR3P CASZ1 CAT CATIP CATIP-AS1 CATSPER1 CATSPER2 CATSPER2P1 CATSPER2P2 CATSPER4 CATSPERB CATSPERD CATSPERE CATSPERG CATSPERQ CATSPERT CATSPERZ CAV1
CAV2 CAV2-DT CAV3 CAVIN1 CAVIN2 CAVIN3 CAVIN4 CBARP CBFA2T2 CBFA2T3 CBFB CBL CBLB CBLC CBLL1 CBLL1-AS1 CBLN1 CBLN2 CBLN3 CBLN4 CBR1 CBR3 CBR3-AS1 CBR4 CBX1
CBX2 CBX3 CBX3P2 CBX4 CBX5 CBX6 CBX7 CBX8 CBY1 CC2D1A CC2D1B CC2D2A CC2D2B CCAR1 CCAR2 CCBE1 CCDC102A CCDC102B CCDC106 CCDC107 CCDC110 CCDC112 CCDC116 CCDC117 CCDC12
CCDC120 CCDC121 CCDC122 CCDC124 CCDC125 CCDC126 CCDC127 CCDC13 CCDC13-AS2 CCDC134 CCDC136 CCDC137 CCDC137P1 CCDC138 CCDC14 CCDC140 CCDC141 CCDC142 CCDC144A CCDC144CP CCDC144NL CCDC146 CCDC148 CCDC149 CCDC15
CCDC150 CCDC152 CCDC154 CCDC157 CCDC158 CCDC159 CCDC160 CCDC162P CCDC163 CCDC166 CCDC167 CCDC169 CCDC169-SOHLH2 CCDC17 CCDC170 CCDC171 CCDC174 CCDC175 CCDC177 CCDC178 CCDC18 CCDC180 CCDC181 CCDC182 CCDC183
CCDC183-AS1 CCDC184 CCDC185 CCDC186 CCDC187 CCDC188 CCDC190 CCDC191 CCDC192 CCDC194 CCDC195 CCDC196 CCDC197 CCDC198 CCDC200 CCDC22 CCDC24 CCDC25 CCDC28A CCDC28A-AS1 CCDC28B CCDC3 CCDC30 CCDC32 CCDC33
CCDC33-AS1 CCDC34 CCDC38 CCDC39-AS1 CCDC40 CCDC42 CCDC43 CCDC47 CCDC51 CCDC57 CCDC59 CCDC6 CCDC60 CCDC61 CCDC62 CCDC63 CCDC66 CCDC68 CCDC69 CCDC7 CCDC70 CCDC71 CCDC71L CCDC74A CCDC74B

Factor: ERG (ETS transcription factor ERG)
